# ZNF594 (zinc finger protein 594)

Organism: Homo sapiens
Source: ChEA3 tissue library, retina
Content: genes co-expressed with the factor in samples of this tissue

Co-expressed genes (300):
SUZ12P1 NOL4 POLI LRRC37B MSI2 ZNF532 PPM1D PIAS1 ZNF24 RELCH ZSCAN29 ZNF397 SMAD4 ZNF559-ZNF177 CEP95 MBTD1 DMXL2 CECR2 CNTNAP4 RHBDL3 C2CD5 AGO4 GABPB1 ZNF417 TAOK1
ZKSCAN2 FAN1 ZNF781 THOC1 HERC1 ZNF207 ZNF491 ZNF418 MATR3 ZNF253 MIB1 HELZ TCF12 PRPSAP2 CCP110 RHOT1 TCF4 CDH20 ZNF737 ZNF528 TP53BP1 CTDSPL2 CASD1 CHD2 KIDINS220
SECISBP2 LIG3 ULK2 RRN3P1 EML1 CLASP2 RNF144A ZNF624 TTLL7 ZNF518A ZNF154 CCNT2 SPG11 ASXL3 MTMR4 KMT5B FAM184A ZNF606 ARK2C SMCHD1 OGA TMOD2 ZNF559 UBXN7 TOP2B
MAPK8 NEXMIF VPS13C NR2C2 ADAMTS18 TTC3 PUM2 AQR SEMA6D RTTN ZNF776 LUC7L3 PAK5 GOLGA6L9 ZNF286A ZNF197 MED13 KIAA0408 PAFAH1B1 ZNF841 CNTRL NRCAM CXXC4 CREBZF ZFP1
ZFP30 CLK1 ZFP62 EPM2AIP1 ATG2B PAK3 ZNF254 SF3B1 ZIM2 ZNF84 PEG3 DOP1A LRRC49 MARK1 MYEF2 PDIK1L ZIK1 VEZF1 KDM5B KIF1B ZC3H14 ZNF780B RP11-835E18.4 EPB41 ZNF577
WSB1 GPM6A DACH1 RCOR3 YTHDC1 RP11-382A20.3 HEATR5B DMTF1 PNISR USPL1 SENP7 TMEM170A SETBP1 BRWD1 GLCCI1 MMD LRRC37A4P ELF2 EPC2 ZDHHC17 LSM11 C9orf72 BRWD3 WDR48 RIMBP2
CTC-325H20.7 NSD3 SPAST DDX17 TCP11X2 TRIM9 TXNDC16 HNRNPU YPEL1 RBBP4 PEX1 FUBP1 ANKRD10 RP11-437B10.1 PRP4K ZMAT1 PTPRO ZMYM2 DHX9 ANKRD46 GRIA2 RSBN1 CELF4 TIA1 ZNF711
GPRASP3 PCF11 DNMT3A ZNF662 DCLK1 TRIM33 BTAF1 SPAG9 GSE1 ZBTB18 PTBP2 INTS6L GTF2I SLC4A8 PAXBP1 SLC25A27 HMGN1 TRIM52 U2SURP RBM39 RBM25 OFD1 PCDH19 GTF2IRD2B GDAP1
BCLAF1 TMEM170B UBE2Q2P2 RAX HNRNPH1 ZNF271P MACROH2A1 H3-3B NCAM1 ZSWIM5 ARGLU1 PAN3 SETD6 NUDT3 RNPC3 ZNF609 DPY19L2 KLF12 P2RY1 CEP290 BACH2 STRBP DCTN5 PTPRD ZSCAN12
INTS2 ZNF709 YTHDC2 ZFP3 RP3-403A15.5 THSD7A CREB1 TRMT13 ANP32A UBE3A ZSCAN26 LYSMD4 TARS3 ZNF512 MAGOH2P ZNF260 TMTC2 SUGP2 VASH2 ZIC3 SPIN3 NSD1 ZNF443 STXBP5L MAP3K4
TMTC4 RBBP6 MYO15B TRIM24 KCTD15 WNK3 KDM3B RP3-389A20.5 NAA16 MYT1 NF1 IREB2 MAGEE2 FEM1B RFX3 DNM1L ZNF821 CCDC88A ZNF551 PPM1A ZNF521 REV1 SMIM13 ZNF638 RBM26
ZNF738 ZNF833P CDH7 SOS2 EIF4A2 MLLT10 ARID4B CDK5R1 NLGN4X FAM219B VSTM2B ZNF248 PIK3C3 RBM12B TTC21B DCAF8 ZNF558 COIL ZNF420 CH17-258A22.4 GPATCH2L ZNF337 VPS36 TNKS SRSF10
